microRNA set: GUGACAG
Species: Rattus norvegicus
Database: miEAA, miRBase Seed family mature

microRNAs (1):
rno-miR-542-3p
